cis assembly of pre-catalytic spliceosome
Homo sapiens, Gene Ontology annotations

Assembly of a spliceosomal complex containing the intact pre-mRNA and all of the spliceosomal snRNPs. This occurs when the tri-snRNP associates with the pre-mRNA and associated snRNPs in an ATP-dependent manner.

Identifier: GO:0000354
Parent terms: is a protein-RNA complex assembly; part of spliceosomal complex assembly; part of mRNA cis splicing, via spliceosome
Aspect: biological process
Evidence codes: IC inferred by curator

Genes annotated directly (2):
- DDX23 (DEAD-box helicase 23): involved in, IC PMID:9539711
- SNRNP200 (small nuclear ribonucleoprotein U5 subunit 200): involved in, IC PMID:9539711
